Organism: Gallus gallus
Source: Gene Ontology annotations
Aspect: biological process
Evidence codes: IBA biological aspect of ancestor; IEA electronic annotation

Genes annotated directly (1):
- CENPI (centromere protein I): involved in, IEA; IBA

Genes annotated directly: involved in, IBA (4):
- HJURP (Holliday junction recognition protein)
- MIS18A (MIS18 kinetochore protein A)
- OIP5 (Opa interacting protein 5)
- NASP (nuclear autoantigenic sperm protein)

Genes annotated directly: involved in, IEA (4):
CENPA CENPN CENPP ITGB3BP

GO term: CENP-A containing chromatin assembly
The formation of chromatin containing the histone H3 variant CENP-A to form centromeric chromatin. This specialised chromatin occurs at centromeric region in point centromeres, and the central core in modular centromeres.
Identifier: GO:0034080
Synonyms: CENP-A containing nucleosome assembly at centromere; centromere-specific histone exchange; centromeric DNA replication-independent nucleosome assembly; DNA replication-independent nucleosome assembly at centromere
Parent terms: is a chromatin organization; part of kinetochore assembly
